decreased width of the mouth
Xenopus laevis, Xenbase phenotype annotations

skinny or decreased width of the mouth.

Identifier: XPO:0103828
Synonyms: skinny mouth

Genes whose perturbation gives this phenotype (4):
- chd1.L (chromodomain helicase DNA binding protein 1 L homeolog): morpholino injection PMID:32918369; CRISPR PMID:32918369
- aldh1a2.S (aldehyde dehydrogenase 1 family member A2 S homeolog): morpholino injection PMID:32918369
- chd1.S (chromodomain helicase DNA binding protein 1 S homeolog): morpholino injection PMID:32918369; CRISPR PMID:32918369
- aldh1a2.L (aldehyde dehydrogenase 1 family member A2 L homeolog): morpholino injection PMID:32918369
